Organism: Homo sapiens
Source: Harmonizome dataset GeneRIF Biological Term Annotations
Set type: biological term
Association: gene-biological term associations from literature-supported statements describing functions of genes
Measurement: association by literature curation

Genes (2182):
A1CF, A2M, AAAS, ABCA1, ABCA7, ABCB1, ABCB4, ABCC1, ABCC6, ABCC8, ABCD2, ABCF1, ABCG2, ABCG5, ABCG8, ABI2, ABL1, ABO, ACADVL, ACE, ACE2, ACKR3, ACMSD, ACO1, ACOT12,
ACP3, ACP5, ACSL3, ACSL5, ACSS2, ACTA2, ACTB, ACTN2, ACVR1B, ACVR2B, ADA, ADAM10, ADAM12, ADAM17, ADAM33, ADAM9, ADAMTS1, ADAMTS4, ADAMTS5, ADAMTSL3, ADAR, ADCY4, ADCY7, ADCY9, ADGRV1,
ADH7, ADIPOQ, ADIPOR1, ADM, ADM2, ADRA2A, ADRB1, ADRB2, ADRM1, AEBP1, AGER, AGO2, AGT, AGTR1, AGTRAP, AHR, AICDA, AIRE, AKAP1, AKIP1, AKT1, AKT1S1, AKT2, AKT3, AKTIP,
ALAS2, ALDH1A1, ALDH3A1, ALK, ALOX15, ALOX5, ALPL, AMER1, AMH, ANAPC2, ANG, ANGPT1, ANGPT2, ANGPTL4, ANK2, ANKRD11, ANKRD26, ANP32A, ANP32B, ANXA1, ANXA2, ANXA5, ANXA6, APBA2, APEX1,
APLN, APLNR, APLP1, APOA1, APOA2, APOA5, APOB, APOBEC1, APOBEC3G, APOE, APOH, APOM, APP, APRT, AQP3, AQP4, AR, AREG, ARF1, ARF6, ARFRP1, ARHGAP22, ARHGAP8, ARHGDIA, ARHGEF1,
ARHGEF10, ARHGEF11, ARHGEF12, ARHGEF17, ARID3A, ARID3C, ARIH2, ARRB1, ARRB2, ARRDC3, ARSA, ASCL1, ASH1L, ASNS, ASS1, ATF2, ATF4, ATF6, ATG13, ATG14, ATG4B, ATM, ATP1A1, ATP2A1, ATP2A2,
ATP2B1, ATP2B4, ATP6V0A2, ATP6V0B, ATP6V1E1, ATP6V1E2, ATP6V1H, ATP7A, ATP7B, ATR, ATXN2, ATXN7, AURKA, AURKB, AVPR2, AXL, B3GALT5, BACE1, BACH1, BAD, BAG1, BAG2, BAG6, BAK1, BAX,
BBC3, BBS5, BCAR4, BCAT2, BCL10, BCL11B, BCL2, BCL2L1, BCL2L11, BCL2L14, BCL3, BCL6, BDKRB1, BDKRB2, BDNF, BECN1, BEST1, BGLAP, BHLHA9, BICD1, BID, BIRC2, BIRC3, BIRC5, BLK,
BMAL1, BMP2, BMP4, BMP7, BMPR2, BNC2, BPI, BRAF, BRCA1, BRCA2, BRD2, BRD4, BRMS1, BRSK2, BSG, BST2, BTG2, BTK, BTN3A1, BTRC, BUB1B, C19orf33, C1QA, C1QBP, C3,
C4B, C4BPA, C4BPB, C5AR1, CACNA1C, CACNA1D, CACNA1H, CACNA2D3, CAGE1, CALCA, CALCOCO2, CALM1, CAMK1, CAMK2A, CAMK2B, CAMP, CAPN1, CAPN10, CAPN2, CAPN3, CAPN8, CAPNS1, CARD11, CARM1, CASK,
CASP10, CASP2, CASP3, CASP8, CASP9, CASQ2, CASR, CAV1, CBL, CBLB, CBS, CBX7, CCAR1, CCAR2, CCDC39, CCDC40, CCL1, CCL17, CCL18, CCL2, CCL22, CCL28, CCL3, CCL4, CCL5,
CCN2, CCN4, CCN5, CCN6, CCNA1, CCNB1, CCND1, CCND2, CCND3, CCNG1, CCNG2, CCNT1, CCR1, CCR10, CCR3, CCR4, CCR5, CCR6, CCR7, CCR8, CD19, CD1D, CD2, CD200, CD200R1,
CD209, CD22, CD274, CD28, CD34, CD36, CD38, CD4, CD40LG, CD44, CD46, CD47, CD5, CD55, CD59, CD69, CD70, CD74, CD80, CD81, CD82, CD83, CD86, CD8A, CDA,
CDC14A, CDC25B, CDC25C, CDC37, CDC42, CDC6, CDC73, CDCA8, CDH1, CDH5, CDK1, CDK11A, CDK11B, CDK2, CDK4, CDK5R1, CDK5RAP3, CDK9, CDKAL1, CDKN1A, CDKN1B, CDKN2A, CDKN2B, CDKN2B-AS1, CDKN2C,
CDT1, CDX1, CDX2, CEACAM1, CEACAM3, CEACAM5, CEACAM6, CEBPA, CEBPB, CEBPD, CES2, CETN2, CFH, CFHR1, CFL1, CFLAR, CFTR, CGB3, CHD5, CHEK1, CHEK2, CHFR, CHGA, CHI3L1, CHN1,
CHN2, CHRNA7, CHST11, CHST6, CHUK, CIITA, CKAP2, CLCN3, CLDN1, CLEC16A, CLEC2B, CLK2, CLOCK, CLTC, CLU, CNIH1, CNNM4, CNPY2, CNR1, CNTF, COL1A1, COL1A2, COL4A5, COL4A6, COLQ,
COMMD1, COP1, COPS5, CORO1A, CPSF3, CR2, CREB1, CREB3L1, CREBBP, CRH, CRHR1, CRHR2, CRK, CRKL, CRYAB, CRYBB1, CRYBB2, CSF1R, CSF2, CSNK1E, CSNK2A1, CSNK2A2, CSNK2B, CST3, CST6,
CSTF2, CTBP1, CTCF, CTCFL, CTDSP1, CTDSP2, CTDSPL, CTLA4, CTNNA3, CTNNB1, CTNND1, CTNS, CTSB, CTSD, CUL3, CUL4B, CUX1, CXCL10, CXCL12, CXCL8, CXCR1, CXCR3, CXCR4, CXCR5, CXCR6,
CYBA, CYBB, CYLD, CYP11A1, CYP11B1, CYP11B2, CYP17A1, CYP19A1, CYP1A1, CYP1A2, CYP2B6, CYP2C19, CYP2C9, CYP2E1, CYP2S1, CYP3A4, CYP4F2, CYP51A1, CYP7B1, CYTH2, DAB2, DAPK1, DAXX, DCAF1, DCDC2,
DCLRE1C, DCN, DCX, DDB1, DDB2, DDC, DDIT3, DDX1, DDX17, DDX39B, DDX3X, DEAF1, DEF6, DEFB126, DEFB4A, DERL1, DES, DEXI, DGKD, DGKH, DHDDS, DHFR, DHX58, DIABLO, DIAPH3,
DIO1, DKK1, DKK2, DLC1, DLGAP5, DLK1, DLL1, DLST, DLX3, DMD, DNAJA3, DNAJB6, DNAJC13, DNAJC7, DNM1L, DNM2, DNMBP, DNMT1, DNMT3A, DNMT3B, DOCK8, DPP4, DPYD, DPYSL2, DPYSL5,
DRC2, DRD2, DRD4, DROSHA, DSG3, DSTN, DUSP1, DUSP6, DYNC1I1, DYNLL1, DYNLRB1, DYRK1A, E2F1, E2F3, E2F5, E2F8, EBF1, EBF2, EBI3, ECE1, EDN1, EDNRB, EEF1A1, EEF2K, EFNB1,
EGF, EGFR, EGLN1, EGLN3, EGR1, EGR3, EHF, EIF2A, EIF2AK2, EIF2B4, EIF3E, EIF3M, EIF4E, EIF4EBP1, EIF5A, ELAVL1, ELF5, ELMO1, ELN, EMD, EN1, ENDOG, ENG, ENTPD1, EP300,
EPAS1, EPB41, EPB41L3, EPHA2, EPO, EPOR, ERAP1, ERBB2, ERBB3, ERBB4, ERBIN, ERC1, ERCC2, ERCC3, ERCC6, ERCC8, EREG, ERLIN1, ERLIN2, ERO1A, ERVW-1, ESR1, ESR2, ESRP1, ESRP2,
ESRRA, ETS1, ETS2, ETV1, ETV4, ETV6, EWSR1, EZH2, EZR, F10, F13A1, F2, F2R, F2RL1, F2RL2, F3, F5, F8, F9, FADD, FADS2, FAS, FASLG, FASN, FBLN5,
FBXL7, FBXO31, FBXO32, FBXW7, FCER1A, FCER1G, FCMR, FERMT2, FERMT3, FGA, FGB, FGF1, FGF10, FGF14, FGF2, FGF23, FGFR1, FGFR3, FGG, FHL1, FIG4, FKBP4, FKBP5, FLI1, FLNA,
FLNB, FLT1, FLT3, FLT3LG, FLT4, FMNL2, FMR1, FN1, FNDC5, FOLR1, FOS, FOSL1, FOXA1, FOXA2, FOXC1, FOXC2, FOXF1, FOXG1, FOXL2, FOXM1, FOXN1, FOXO1, FOXO3, FOXO4, FOXP1,
FOXP2, FOXP3, FPGS, FREM1, FRS2, FRZB, FSCN1, FSHB, FSTL1, FTH1, FTL, FTO, FUS, FUT3, FUT7, FXN, FXYD1, G3BP1, G6PD, GAB1, GAB2, GABARAP, GABBR1, GABRA4, GABRB2,
GADD45A, GADD45GIP1, GAS6, GAST, GATA1, GATA3, GC, GCG, GCH1, GCHFR, GCK, GCKR, GDAP1, GDF15, GDF2, GDNF, GFI1B, GFPT1, GH1, GHRL, GHSR, GJA1, GJA5, GJB1, GJB2,
GJB6, GJD2, GLA, GLI1, GLI2, GLI3, GLUD1, GLUD2, GMFG, GMPPA, GNA11, GNA13, GNAQ, GNAS, GNB3, GNE, GNL3, GNRH2, GNRHR, GOLM1, GOLPH3, GOPC, GP1BA, GP6, GPC3,
GPLD1, GPR39, GPR83, GPX1, GRB2, GRB7, GRHL2, GRID1, GRIN1, GRK2, GRK5, GRM5, GRP, GSDMA, GSK3B, GSPT1, GSTP1, GTF3C1, GUCY1A2, GUCY2D, GZMA, GZMB, H1-2, H19, H2BC21,
H2BC8, H3-3A, H3-4, H3C15, H4C16, HABP2, HAMP, HAS2, HAVCR1, HAVCR2, HBA2, HBB, HBP1, HCFC1, HCK, HCRT, HCST, HDAC1, HDAC2, HDAC4, HDAC6, HDAC7, HDAC8, HEMGN, HEPACAM,
HERC2, HES6, HEXIM1, HEY1, HFE, HGF, HGS, HIC1, HIF1A, HIF1AN, HINFP, HIPK1, HIPK2, HLA-A, HLA-B, HLA-C, HLA-DPB1, HLA-DQA1, HLA-DQB1, HLA-DRA, HLA-DRB1, HLA-G, HLTF, HLX, HMBOX1,
HMGA1, HMGA2, HMGB1, HMGCR, HMGN1, HMMR, HMOX1, HMOX2, HNF1A, HNF4A, HNRNPA1, HNRNPA2B1, HNRNPC, HNRNPLL, HNRNPU, HOTAIR, HOXA1, HOXA5, HOXB1, HOXB13, HOXB2, HOXB3, HOXB6, HOXD10, HPSE,
HPSE2, HRAS, HSD11B1, HSD11B2, HSF1, HSP90AA1, HSP90AA2P, HSPA1A, HSPA1B, HSPA4, HSPA5, HSPA7, HSPA8, HSPBP1, HSPD1, HTR2A, HTR2B, HTR2C, HTR4, HTRA2, HTT, HUS1, HUWE1, ICAM1, ICOS,
ICOSLG, ID1, ID4, IDO1, IFI35, IFNA1, IFNA2, IFNB1, IFNG, IFNL1, IFNL2, IFNL3, IFT57, IGBP1, IGF1, IGF1R, IGF2, IGFBP1, IGFBP3, IGFBP6, IGH, IHH, IKBKB, IKBKE, IKBKG,
IKZF1, IKZF2, IL10, IL10RA, IL12A, IL12B, IL13, IL15, IL15RA, IL17A, IL17F, IL17RA, IL18, IL1A, IL1B, IL1R1, IL2, IL21, IL22, IL23A, IL25, IL27, IL2RA, IL2RB, IL2RG,
IL32, IL33, IL33R, IL37, IL4, IL4R, IL5, IL6, IL6R, IL6ST, IL7, IL7R, IL9, IL9R, ILK, ING2, INHBA, INHBC, INPP1, INPP5D, INPPL1, INS, INSIG1, INSR, IQGAP1,
IREB2, IRF1, IRF2, IRF2BP1, IRF2BP2, IRF3, IRF4, IRF5, IRF6, IRF7, IRF8, IRS1, IRS2, ISG15, ISL1, ITCH, ITGA10, ITGA11, ITGA2, ITGA2B, ITGA4, ITGA5, ITGA6, ITGA7, ITGAE,
ITGAL, ITGAV, ITGB1, ITGB2, ITGB3, ITGB4, ITGB7, ITK, ITPR1, IVL, JADE1, JAG1, JAK2, JAK3, JUN, JUND, KAT2A, KAT2B, KAT7, KAT8, KCNA3, KCNA5, KCND2, KCNE1, KCNIP3,
KCNK5, KCNMA1, KCNN4, KCNQ1, KCNQ4, KCNQ5, KDM1A, KDM2A, KDM2B, KDM6A, KDR, KEAP1, KHSRP, KIF18B, KIF5B, KIFC3, KIR3DL1, KISS1, KIT, KITLG, KL, KLF13, KLF2, KLF4, KLF5,
KLF9, KLHL15, KLK1, KLK14, KLK3, KLK4, KLK6, KLRC1, KLRC2, KLRD1, KLRF1, KLRK1, KMT2A, KMT2E, KMT5A, KRAS, KRT18, KRT23, KRT35, KRT7, KSR2, L3MBTL2, LAG3, LALBA, LAMP1,
LARP6, LAT, LCK, LCMT2, LCN2, LCP2, LCT, LDB2, LDLR, LEF1, LEP, LEPR, LGALS1, LGALS3, LGALS9, LGMN, LHCGR, LILRB1, LILRB3, LILRB4, LIMK1, LIMK2, LIN28A, LINCMD1, LIPC,
LIPE, LIPG, LITAF, LMNA, LMNB1, LMO1, LMO2, LMTK2, LOXL1, LPIN1, LRIG1, LRIG3, LRP6, LRPPRC, LRRC32, LRRC4, LRRC8A, LSM10, LTA, LTB4R, LTB4R2, LTBP2, LTBP3, LUM, LVRN,
LXN, LYN, MACROD1, MAD1L1, MAF, MAGEA11, MAGEL2, MALAT1, MAN1B1, MAOA, MAP1A, MAP1LC3A, MAP1LC3B, MAP2K1, MAP2K6, MAP3K1, MAP3K12, MAP3K14, MAP3K3, MAP3K5, MAP4K1, MAPK1, MAPK14, MAPK3, MAPK6,
MAPK7, MAPK8, MAPK8IP1, MAPKAPK2, MAPRE1, MAPT, MAT2A, MAVS, MB, MBD3, MBNL1, MBNL2, MBOAT4, MBP, MBTPS1, MBTPS2, MC1R, MCL1, MCM2, MCM7, MCM9, MDM2, MDM4, MECP2, MED1,
MED12, MED25, MEF2C, MEIS1, MEIS2, MEPE, MET, MGLL, MICAL1, MID1, MIEN1, MIF, MIR1-1, MIR101-2, MIR106A, MIR106B, MIR122, MIR124-1, MIR124-2, MIR124-3, MIR125A, MIR129-2, MIR133A1, MIR138-1, MIR138-2,
MIR142, MIR146A, MIR146B, MIR150, MIR155, MIR15A, MIR16-1, MIR17, MIR17HG, MIR181A1, MIR183, MIR185, MIR18A, MIR192, MIR198, MIR19A, MIR200A, MIR200B, MIR200C, MIR203A, MIR204, MIR20A, MIR21, MIR210, MIR214,
MIR218-1, MIR22, MIR221, MIR222, MIR224, MIR24-1, MIR27A, MIR29A, MIR302A, MIR30A, MIR335, MIR337, MIR33B, MIR346, MIR34A, MIR365B, MIR367, MIR370, MIR381, MIR421, MIR424, MIR429, MIR486-1, MIR494, MIR508,
MIR512-1, MIR512-2, MIR515-1, MIR515-2, MIR522, MIR590, MIR7-1, MIR9-1, MIR92A1, MIR96, MIR98, MIRLET7A1, MIRLET7B, MIRLET7F1, MIRLET7I, MITF, MKNK1, MLH1, MLXIP, MMD2, MMP1, MMP11, MMP13, MMP14, MMP2,
MMP20, MMP3, MMP7, MMP9, MOG, MOS, MPIG6B, MPRIP, MRE11, MRPL12, MRPL13, MS4A1, MS4A2, MSMB, MSN, MST1, MSTN, MSX2, MTCH2, MTMR14, MTOR, MTPN, MTR, MUC1, MUC17,
MUC2, MUC5AC, MX1, MYB, MYBL2, MYBPC3, MYBPH, MYC, MYCN, MYH7, MYL11, MYL2, MYLIP, MYLK, MYO18A, MYOD1, MYOG, MYRF, MYSM1, N4BP2, NACC1, NAMPT, NANOG, NANOGP1, NBN,
NCAM1, NCF1, NCF4, NCKAP1L, NCOA1, NCOA2, NCOA3, NCOR1, NCOR2, NDE1, NDEL1, NDFIP2, NDN, NDP, NDRG1, NDUFA13, NEB, NEDD4, NEDD8, NEDD9, NEGR1, NEIL2, NEK1, NEK2, NELFB,
NELL1, NES, NEUROG1, NEWENTRY, NF1, NF2, NFASC, NFAT5, NFATC2, NFE2, NFE2L2, NFIA, NFKB1, NFKB2, NFKBIA, NGB, NHERF1, NHERF2, NHLRC1, NIN, NIPBL, NKRF, NKX2-5, NKX3-1, NNAT,
NOD2, NONO, NOS1, NOS2, NOS3, NOTCH1, NOTCH2, NOTCH3, NOX4, NOX5, NPAT, NPC1, NPLOC4, NPM1, NPPA, NPPB, NPY, NR0B1, NR0B2, NR1H2, NR1H3, NR2C2, NR2E1, NR2F2, NR3C1,
NR3C2, NR4A1, NR5A1, NR5A2, NRF1, NRG1, NRIP1, NRL, NSD1, NTRK1, NTRK2, NTRK3, NTS, NTSR1, NUCB2, NUCLEOLIN, NUMB, OAS1, OCA2, OCLN, OGG1, OGT, OPRM1, OPTN, ORAI1,
ORAI2, ORAI3, OSBP, OSM, OTC, OTUD7B, P2RX2, P2RX4, P2RX7, P2RY2, PA2G4, PACRG, PAEP, PAFAH1B1, PAG1, PAH, PAK1, PAK2, PAK3, PALB2, PALM3, PANK2, PARP1, PARVB, PATL1,
PAX3, PAX6, PAX8, PAX9, PBK, PBX1, PBX2, PCBP2, PCDH10, PCDHA@, PCDHB@, PCDHG@, PCLO, PCNA, PCSK5, PCSK9, PCYT2, PDCD1, PDCD10, PDCD1LG2, PDCD2, PDCD4, PDE2A, PDE3B, PDE4D,
PDE5A, PDGFC, PDGFRA, PDGFRB, PDIA3, PDK2, PDLIM2, PDX1, PEBP1, PECAM1, PELP1, PER2, PEX1, PF4, PGR, PGRMC1, PHACTR3, PHB1, PHF1, PHF19, PHF3, PHOX2B, PHPT1, PIAS1, PIAS3,
PIDD1, PIK3C2A, PIK3C2B, PIK3CA, PIK3CB, PIK3CG, PIK3R1, PIK3R2, PIK3R5, PIK3R6, PIKFYVE, PILRA, PIM1, PIN1, PINK1, PIP, PITPNM1, PITX1, PITX2, PIWIL1, PIWIL2, PKD2, PKD2L1, PKLR, PKN1,
PKN2, PKN3, PKNOX1, PLA2G1B, PLAU, PLAUR, PLCD1, PLD1, PLG, PLIN4, PLK1, PLK3, PLN, PLP1, PLXNB1, PLXNB2, PMAIP1, PML, PMP22, PNMT, PNPLA4, POLB, POLD2, POLD3, POLL,
POLR1H, POLR2A, POLRMT, POMC, PON1, POPDC1, POU1F1, POU2F1, POU3F3, POU3F4, POU5F1, PPARA, PPARD, PPARG, PPARGC1A, PPARGC1B, PPIA, PPIB, PPM1D, PPME1, PPOX, PPP1CA, PPP1R12A, PPP1R14B, PPP1R2,
PPP1R9B, PPP2CA, PPP2R1B, PPP2R2A, PPP2R2B, PPP2R2D, PPP2R5A, PPP2R5B, PPP2R5C, PPP3CA, PPP3CC, PPP3R1, PPP4C, PPP4R2, PPP4R3A, PPP4R4, PPP5C, PPP6R1, PRAME, PRC1, PRDM1, PRDM5, PRDX1, PRDX2, PREP,
PRIM2, PRKAA1, PRKAA2, PRKAB1, PRKAB2, PRKACA, PRKACB, PRKAG1, PRKAG2, PRKAG3, PRKAR1A, PRKAR2A, PRKAR2B, PRKCA, PRKCB, PRKCD, PRKCE, PRKCG, PRKCH, PRKCQ, PRKD2, PRKD3, PRKDC, PRKG1, PRKN,
PRL, PRLR, PRMT1, PRMT6, PRNP, PROC, PROCR, PROM1, PROS1, PRSS3, PRXL2A, PSAP, PSD4, PSEN1, PSEN2, PSG5, PSIP1, PSKH1, PSMC3, PSMC3IP, PSMC4, PSMD1, PSRC1, PTBP1, PTBP2,
PTCH1, PTEN, PTGDS, PTGER1, PTGER3, PTGER4, PTGS1, PTGS2, PTH, PTH1R, PTHLH, PTK2, PTK2B, PTMA, PTN, PTP4A3, PTPA, PTPN1, PTPN11, PTPN14, PTPN22, PTPRC, PTPRJ, PTPRU, PTTG1,
PTTG1IP, PTX3, PVR, QDPR, QKI, RAB11FIP1, RAB1B, RAB27A, RAB5B, RAB6B, RAB6C, RAB7A, RAB8A, RAC1, RACK1, RAD23B, RAD50, RAD51, RAF1, RALA, RAMP3, RANBP2, RANBP9, RAP1A, RAP1GAP2,
RAPGEF1, RAPGEF3, RARA, RARB, RASA1, RASSF1, RASSF5, RAX, RB1, RB1CC1, RBAK, RBFOX1, RBFOX2, RBL2, RBM17, RBM24, RBM3, RBM8A, RBP4, RCAN1, RDX, REG1A, REL, RELA, RELB,
REN, REST, RETN, RFC2, RFX1, RFX3, RFX5, RGN, RHEB, RHOA, RHOC, RHOU, RIGI, RING1, RIPK1, RIPK2, RMI1, RMI2, RMND5A, RN7SK, RND3, RNF128, RNF139, RNF169, RNF2,
RNF34, ROBO1, ROCK1, ROCK2, ROMO1, RPA1, RPGR, RPL11, RPS25, RPTOR, RRAS, RSL1D1, RTL10, RUNX1, RUNX1T1, RUNX2, RUNX3, RWDD3, RYR1, S100A10, S100A2, S100A9, SALL3, SAMHD1, SAPCD2,
SARM1, SATB1, SCN8A, SCN9A, SCNN1A, SCNN1B, SCOC, SCPEP1, SCT, SCYL2, SDC1, SDHA, SDHAF2, SDHB, SDHD, SELE, SELENOS, SELL, SELPLG, SEMG1, SEMG2, SENP3, SERPINA1, SERPINA3, SERPINB7,
SERPINC1, SERPINE1, SERPINE2, SERPINI1, SFPQ, SFTPA1, SFTPA2, SFTPB, SFTPD, SGCA, SHBG, SHC1, SHFM2, SHH, SHOC2, SHOX, SIAH1, SIAH2, SIGIRR, SIK2, SIKE1, SIN3A, SIRPA, SIRPG, SIRT1,
SIRT2, SIRT3, SIRT7, SKI, SKP2, SLC19A2, SLC19A3, SLC1A1, SLC1A2, SLC1A3, SLC22A2, SLC22A6, SLC22A8, SLC22A9, SLC24A2, SLC27A1, SLC2A1, SLC2A10, SLC31A1, SLC36A1, SLC36A4, SLC38A2, SLC3A2, SLC40A1, SLC5A5,
SLC5A8, SLC6A3, SLC6A4, SLC8A3, SLC9A1, SLC9A3, SMAD1, SMAD3, SMAD4, SMAD5, SMAD6, SMAD7, SMARCA1, SMARCB1, SMARCE1, SMC1A, SMN1, SMURF1, SMURF2, SNAI1, SNAI2, SNCA, SNCAIP, SNRPN, SNURF,
SNX21, SOAT1, SOAT2, SOCS1, SOCS3, SOD1, SORL1, SORT1, SOX10, SOX2, SOX3, SOX4, SOX6, SOX9, SP1, SP3, SP7, SPCS1, SPDEF, SPDYA, SPHK1, SPHKAP, SPI1, SPINK1, SPOP,
SPP1, SPRY1, SPRY2, SPTA1, SRC, SREBF1, SREBF2, SREK1, SREK1IP1, SRSF1, SRSF4, SST, ST6GALNAC2, STAB1, STAM2, STAR, STARD3, STARD4, STAT1, STAT2, STAT3, STAT4, STAT5A, STAT5B, STAT6,
STIM1, STING1, STK11, STK25, STK26, STK3, STK38, STK4, STMN2, STRAP, STS, STUB1, SULT2A1, SULT2B1, SUMO1, SUMO2, SUMO3, SUPT7L, SUPV3L1, SVIL, SVIP, SYK, SYMPK, SYNCRIP, TAAR1,
TAB1, TAC1, TACR1, TACR2, TAF15, TAF4B, TAGAP, TAL1, TANK, TAP1, TARDBP, TAS2R38, TAX1BP3, TBK1, TBP, TBX1, TBX19, TBX20, TBX21, TBX5, TBXT, TCEAL7, TCF4, TCF7, TCF7L2,
TCIRG1, TEK, TERC, TERT, TF, TFAM, TFAP2A, TFAP2C, TFPI2, TFR2, TFRC, TGFB1, TGFB2, TGFBR1, TGFBR2, TGFBR3, TGFBRAP1, TH, THAP7, THBS1, THRB, THY1, TIA1, TICAM1, TIGIT,
TIMP1, TIMP3, TJP1, TJP2, TK1, TLE5, TLR2, TLR3, TLR4, TLR5, TLR7, TLR8, TLR9, TLX1, TLX2, TM4SF5, TMBIM6, TMEM138, TMEM18, TMEM216, TNF, TNFAIP3, TNFRSF11A, TNFRSF12A, TNFRSF13C,
TNFRSF14, TNFRSF18, TNFRSF1A, TNFRSF1B, TNFRSF6B, TNFRSF8, TNFRSF9, TNFSF10, TNFSF11, TNFSF13B, TNFSF14, TNFSF15, TNFSF18, TNFSF4, TNK2, TNNC1, TNNI3, TNNT2, TOP1, TOP3B, TOR1AIP2, TOX3, TP53, TP53BP1, TP53BP2,
TP63, TP73, TPD52, TPH1, TPH2, TPM1, TPMT, TPO, TPP2, TPX2, TRA, TRAF1, TRAF2, TRAF3, TRAF4, TRAF6, TRAFD1, TRAP1, TRB, TREM1, TRERF1, TRIB1, TRIB3, TRIM21, TRIM27,
TRIM33, TRIM37, TRIM63, TRIM7, TRIP6, TRPC1, TRPM1, TRPM3, TRPM4, TRPM6, TRPM8, TRPV4, TRPV6, TSC22D3, TSHB, TSLP, TSPO, TTK, TTN, TUT1, TWIST1, TWIST2, TXN, TXN2, TXNIP,
TXNL1, TYMP, TYMS, TYRP1, U2AF1L4, UBC, UBD, UBE2B, UBE2C, UBE2I, UBE2V1, UBTF, UBXN6, UCHL1, UCN2, UCP1, UCP2, UFD1, UGDH, UGT1A, UGT1A1, UHRF1, UIMC1, ULK1, UNC5CL,
UPF1, UPF2, USF1, USF2, USP11, USP2, USP25, USP7, USP9X, UTP4, UTRN, UXT, VAC14, VAMP7, VAPB, VAV1, VCAM1, VCAN, VCL, VCP, VDR, VEGFA, VGF, VGLL2, VHL,
VIL1, VIM, VKORC1, VNN1, VPS35, VRK1, VWF, WAC, WAPL, WASF1, WASF2, WASHC1, WASHC2C, WEE1, WNK1, WNK3, WNK4, WNT11, WNT3A, WNT5A, WSB1, WT1, WTAP, WWOX, XBP1,
XCL1, XDH, XIAP, XIST, XPO5, XRCC1, YAP1, YBX1, YWHAB, YWHAE, YWHAQ, YY1, ZAP70, ZBED4, ZBTB14, ZBTB7A, ZBTB7B, ZCWPW1, ZEB1, ZFAND2A, ZFP57, ZMYND10, ZMYND11, ZNF143, ZNF217,
ZNF384, ZNF385A, ZNF395, ZNF469, ZNF750, ZXDA, ZXDC

Gene list: regulatory
